Disease: Bothnia retinal dystrophy
Species: Mus musculus
Database: Rat Genome Database disease ontology annotations
Description: A fundus dystrophy that is characterized by early onset of night blindness and decreased visual acuity that progresses to blindness in early adulthood, has material basis in mutation in RLBP1 gene.
Identifier: DOID:0050683
Synonyms: Vasterbotten dystrophy
Parent terms: is a fundus dystrophy; is a Hereditary Eye Diseases
Evidence codes: IAGP association of genotype and phenotype; ISO sequence orthology

Genes annotated directly (1):
- Rlbp1 (retinaldehyde binding protein 1): IAGP from MouseDO; ISO from CTD; ISO from OMIM; 1 more
